Organism: Xenopus tropicalis
Source: Gene Ontology annotations
Aspect: biological process
Evidence codes: IBA biological aspect of ancestor

Genes annotated directly: involved in, IBA (4):
wnk1, wnk2, wnk3, wnk4

GO term: positive regulation of potassium ion import across plasma membrane
Any process that activates or increases the frequency, rate or extent of potassium ion import across the plasma membrane.
Identifier: GO:1903288
Synonyms: positive regulation of potassium import; positive regulation of potassium ion uptake; up regulation of potassium import; up regulation of potassium ion import; up regulation of potassium ion uptake; up-regulation of potassium import
Parent terms: is a positive regulation of potassium ion transmembrane transport; is a regulation of potassium ion import
Regulates: positively regulates potassium ion import across plasma membrane
